# GO0008611 ether lipid biosynthetic process

Organism: Homo sapiens
Source: miEAA, miRWalk GO mature

microRNAs (10):
hsa-miR-101-3p, hsa-miR-124-3p, hsa-miR-155-5p, hsa-miR-24-3p, hsa-miR-27a-3p, hsa-miR-331-3p, hsa-miR-484, hsa-miR-489-3p, hsa-miR-93-3p, hsa-miR-98-5p
